Organism: Gallus gallus
Source: miEAA, miRBase Seed family mature

microRNAs (1):
- gga-miR-6708-5p

microRNA set: AUGGGAG
